Organism: Mus musculus (genes given as human orthologs)
Source: Harmonizome dataset Allen Brain Atlas Adult Mouse Brain Tissue Gene Expression Profiles
Set type: tissue
Association: gene-tissue associations by differential expression of gene across tissues
Measurement: gene expression by in situ hybridization

High expression (1642):
CEP192, LY86, ERN1, CNPY3, SH3TC2, BMP10, NUDT1, RASIP1, NOG, SPATA9, TMEM106A, BOLL, GNMT, TUFT1, DEPP1, AQP3, GBP4, LCMT1, ATXN7L2, ZNF143, TASP1, TBCCD1, CLMB, THAP4, SLC25A32,
LPAR6, GPR107, C1orf174, KAT14, GPATCH2, GNL3L, PSMD10, SLC4A1, PLPP2, IFRD2, SLC38A7, NEK5, CDCP1, CDK15, DRAM1, DCAF17, ALDH1L2, EVL, TRIM26, CD93, TES, NFKBIZ, PTGR1, MCM4, SIGLEC10,
QPCT, TRIM50, PLEKHF1, NFU1, PAH, NANP, RAP1GAP2, SLC5A2, DHRS7C, WBP4, BLTP2, LYRM2, GJA3, CCT6B, CPT1B, KIF3B, CFAP410, CST7, PAFAH2, LMTK3, CLN3, FAABTP, RALGPS2, MTTP, THBS1,
RPAP2, LMCD1, CWC15, TNFRSF17, ATP7B, MMP1, SCARA5, MOSPD1, NAT1, ATP6V0A4, BCL3, AVP, CCRL2, AOX1, PLA2G15, ATF4, ALG14, ZBTB48, PTPN6, THNSL2, DDIT4L, SRSF3, IFIT1B, TMEM101, RAB39A,
CD53, PRSS23, ATAT1, PRELID3B, TMED3, PRCC, HAUS4, PDCL3, SLC13A1, CATSPERG, CD209, BAIAP2L1, PPEF1, SNU13, ING4, SNRPB2, SRBD1, HOXC11, ZCCHC9, HACL1, CCNB3, CD320, CD38, ITGAL, GSTA3,
CD226, BCL2L10, GLI1, SFPQ, NIBAN1, COMMD10, UBE2F, CREB3L2, GLE1, ADPGK, AQP2, MGAT1, SFTPC, LITAF, MPG, SLC25A34, ZPR1, RPA3, RNPS1, CDX1, SOX17, ZNF672, ACOT12, ZNF334, E2F2,
EZH2, KRT25, BUD23, DPEP1, SPATA16, TMEM208, AEBP2, STAT5B, STK11IP, ATAD5, FPGS, CYP1B1, TRPT1, REPS1, EBP, NGRN, SACK1B, PLSCR1, SFT2D2, CYP8B1, PSMC3IP, TOE1, NATD1, PLA2G2C, UCP2,
SLC2A5, TXNRD2, SLC6A18, TYRP1, SLC1A4, IL18BP, MTMR10, STAMBPL1, SCP2, KLHL20, SFXN1, GARRE1, PLA2G4B, ICAM4, DDHD1, CXCL13, MATN1, IFI35, FLRT1, PWWP2B, MIS12, MEF2B, GMDS, EIF4G2, RPS26,
RWDD2B, LGALS4, MEGF8, DNAJC5G, ARL6IP1, BMP15, POLR2C, TMEM79, MARVELD2, PIGF, TMEM125, POU2AF2, STX2, ANKRD11, RIOK2, EPS8L1, SAMHD1, UNG, REG1A, FIBIN, PDE6A, CPVL, LOC152586, NMI, MTMR9,
PELI3, G3BP1, FKBP2, TTLL3, SH2D3C, OBP2B, UBE2L6, PSME2, CLSTN3, HAND1, IL17B, FLII, KLK10, HACL2, APLN, TRAFD1, LUC7L, POLR3D, D2HGDH, ALKBH5, CD200, TWSG1, RTBDN, CISD2, CLDN22,
CDK5, EMG1, KRT14, POLD3, PYGL, MSX2, FNDC3A, SLPI, MYL6B, DMAC1, POLR1G, ATP6AP1, HSD17B2, MASP2, FAM78A, NTRK1, EIF3B, PDIA2, SLC22A12, ABHD4, PPP6R3, LRRC26, CD3G, EIF5A, SH3PXD2B,
ARF6, UFSP1, GGT1, BLOC1S1, CHEK2, MED7, MFAP4, EPPIN, RBP3, RPS13, EMC6, USE1, BNIPL, CMTM8, IRAK1, CDC20, CMTM7, NTMT1, PLBD1, LENG1, CPA2, PHF23, SLC44A4, RGMB, SLC3A1,
CPSF4L, ZDHHC11, BORCS7, SLC47A1, FXYD6, IAPP, COL13A1, SLC51A, CARD11, SLC22A1, ZNF593, FANK1, SMIM8, C2CD4A, SDK1, SEC14L4, MACC1, SLC38A11, HEMGN, FGG, LBH, DHRS13, FXYD5, SLC28A2, CCN5,
ATP6V1G3, RPL23, AMACR, SETDB2, SPZ1, CIAO3, SENP1, ALDH18A1, MAGT1, MARCKSL1, DYNLT1, ICOS, SKIC3, CSRP1, GARIN1B, ADAMTS7, NR1H3, YTHDF3, SLC39A2, INSL5, C2, PAFAH1B2, SULT1C3, NEUROG3, PPP4C,
ARHGAP22, TMEM116, EBF2, NFKBID, CELA1, TDRD3, CD300C, SLC7A2, RPL18A, PIGY, ERCC6L2, RABL3, GATA3, LRRC40, PACRGL, LZIC, IDO2, CD2AP, POU2AF1, PER2, DENND3, BTG3, CYP4A22, NLRC3, MBNL3,
MTA1, DCT, TMEM144, PHF5A, MBD4, ADRB2, NHERF4, EAF2, MED16, KTI12, RPL35, KDM8, MTMR4, SPATA6, ACP2, TENT5A, RRP7A, FXR2, H1-3, NDUFA5, SVBP, THAP7, TRAPPC2, TCAP, FOXD2,
SNIP1, EPO, SDSL, GPAT2, POLR3H, HEPACAM2, NIPA2, RNPC3, DNAJB4, FBXO2, RPTN, CFH, TMCO6, DCAF12L2, SESN3, LECT2, NCF4, NEURL2, DUSP23, ARHGAP4, PAPOLA, TMPRSS11D, HHIPL1, CD5, SUGP2,
CD5L, WIPF1, NEK2, INCA1, CCNB1, LEFTY1, ANGEL2, TMEM52B, CMPK1, IGF2BP1, CLDN6, BCS1L, SLC7A11, TMEM121, COL9A2, POLA1, RBM17, C19orf25, GTF2E2, FAM89B, ZMYND8, ELK4, FZD6, GULP1, FBXO4,
MICOS13, METTL22, PLEKHB2, LSM1, BROX, RRP36, UBE2T, MRPS18B, XXYLT1, UBA1, H2BC10, TAL2, ARMC3, CCDC47, NADSYN1, ENG, CDK2, CNTF, CARF, UHRF1, REG4, SCLY, ILF3, PHPT1, TMEM176A,
IDI1, RPS23, ESCO2, THBS2, MATN4, DLST, SYNGR2, B3GNT7, ANKRD42, JARID2, TRMT2A, ZNF623, SEC16B, PADI6, CBX7, PIK3R4, SLC22A24, CREM, HAUS8, DCBLD1, CNFN, ZNF250, BEX3, ANAPC11, AGPAT5,
C1S, JPH2, YIPF4, MPDU1, NTSR2, SNRPA1, CBX2, LMO1, FOXL1, PSMB8, POFUT3, RGS18, CHRNA2, MMP20, NUPR1, HMG20B, RALGDS, FANCC, AAAS, SERPINA1, PIGA, OR13G1, SV2A, RTKN2, NAPRT,
DCPH1, SLC24A1, SPINDOC, CER1, BPIFA2, CYP3A5, LRRC14B, ACCS, IKZF1, MACROD1, MDFI, ATG10, TMEM40, SPRY4, SFTPD, REC114, TMEM38B, NRAP, ARMCX2, TEPSIN, NDUFAF1, ZFP42, SLC25A38, GTF2H2, B3GALNT1,
SLC7A1, DCXR, NOP14, BFSP2, STRIP1, NPHS2, UPP2, ANKRD49, UCKL1, EPB41L5, SPARC, CINP, EPPK1, NAGA, RPS19, P3H4, CYB561D1, TAP1, NANS, ACE2, PXMP4, PTX3, CPXM2, DTX3L, DOK1,
ARL10, THEM5, LOXL2, ATAD2, MS4A5, WDSUB1, FBXO32, FGD6, SEC31B, MELTF, APLF, SULT1C2, EIF3D, IFFO2, PSMB11, AIRE, RAB30, OAZ1, SSH1, DENND10, WIPI1, HSPB8, GCLC, UBE3D, STX12,
PCDHB2, PRPH, ID3, UQCC4, HNF1A, CAPN9, RPL17, PTP4A1, CD36, C12orf56, STEAP3, RHBDF2, MIXL1, LTBR, BTC, MBL2, RFC3, SLAMF9, TRIB3, FABP12, VWA5A, DUOXA1, ECT2, NDN, TRAPPC6B,
KIRREL2, EDEM2, LOC81691, FASTKD5, ETFDH, ABHD14B, KLKB1, SMS, AIF1L, MAPK6, HTR3B, TXNDC11, MAGEB16, AAR2, PTPN13, KREMEN1, DUSP19, OXT, KDF1, SLC7A6, FRG1, MCCC2, CEACAM19, GRB7, CFAP107,
ASPDH, STN1, JMJD8, OXA1L, GNB1L, STON1, TADA2A, SPMIP10, TMEM143, MVP, CLIC1, SERP1, CYP11A1, PPEF2, RBL1, EEF1B2, PNPLA2, CMTM3, HGFAC, CYYR1, MAP3K8, BNIP2, DNASE2, JPT2, CHCHD6,
GPR139, HSF2, ALG8, HIRIP3, ADAMTS18, PABIR1, IGBP1, TMA7, MTHFD2, DLX4, CPN1, RHEBL1, TMEM11, P2RY12, VWF, ARL2BP, GRAP2, PCDHB14, FAM110A, SEC22A, HCK, AFG3L2, ADH7, TESPA1, GC,
PARP9, SLC8A3, ATG7, MFSD8, MTARC1, BMAL2, ERAP1, GDPGP1, CD28, CHGA, ASPN, MAIP1, FBP1, LSM10, CHPT1, KIF22, AGTR1, TMCO4, KIF18A, SULT1B1, MYCBP2, CORO1C, CCDC178, MIA, POLDIP2,
LAT2, SLC19A1, CDKAL1, BIN1, MED27, SH3YL1, EFEMP1, INHBC, CCNA1, SAXO1, NCSTN, LOC101929469, BLOC1S3, SSPN, BCDIN3D, SLC26A6, BIK, RNF185, ZFP36, EGFL7, TTC1, PPM1G, CDHR5, ERLEC1, DMRT2,
ANO1, TIMM50, VWA1, CLCN3, PIGS, LOXL3, STMN3, BSG, VNN1, CRTAP, NUP35, DDOST, MUC13, SLAMF7, XIAP, RPS15A, TMEM37, SLCO1A2, GREB1, RAB8A, BSPRY, PHF12, FAM217B, TRAPPC2L, SCFD2,
NDUFB4, TIMM21, RTN4IP1, AGPAT1, TFPI, SLC66A1, APOC2, COL6A2, NEURL4, PSAP, PEAR1, JUNB, POT1, ITGB7, GSTP1, APPBP2, HAUS1, FAIM2, MAP2, HEY1, DERA, TNFRSF1A, INO80D, RNF170, GLTPD2,
DMRT1, MEP1A, APOBEC3B, GLB1L2, GPT, ARSK, EFHD1, MEGF6, ARL6, GLI2, GLMP, DDO, TMEM217, CEACAM1, SUPT5H, ANGPT1, GPN2, TAOK3, SOST, SSH2, ACTL7A, LAP3, SDS, OR13D1, SARNP,
ATP6V0A2, TLX2, MAJIN, HARBI1, GTF2A1L, ANKRD46, METTL21A, E2F1, RTN4RL1, RTL4, ZSWIM3, XRCC4, CADM1, CCDC106, TP53BP1, PKIG, MRPS23, FASTKD2, CLEC11A, OPLAH, B2M, MPHOSPH9, RCC2, RALA, LSM2,
CD79A, MRO, RCC1, GTF3C5, APOA2, MSLN, PARD6G, SNX20, SALL2, MTIF2, MST1R, PUS10, PAN3, RIT1, TMEM164, HK2, USP21, SREK1, TMEM253, SFSWAP, CHTF18, TCF21, IMPG1, CRP, OTX1,
ACAD10, SYCN, HSPG2, DR1, PELI2, RHPN1, CCDC198, IL17RB, SLC6A11, C11orf24, ERLIN2, CD274, EMC9, RFC4, LUM, GRIP2, FAH, OSR1, MED11, RCN3, TREH, TEX11, FMO1, SLC15A2, TSPYL4,
CPA1, ZNF664, MAPKAP1, RBM14, LIPG, CASP8, OR10P1, ACSM3, ZDHHC6, CYP2E1, RNASEK, IL13RA1, CDC73, POLR3E, ZCRB1, OPRD1, QRFP, TAF1C, DET1, ABCG2, AKR1B10, KATNIP, C1QTNF2, RGS10, MCOLN2,
TINF2, NAA35, SLC27A5, IFIT2, SLC19A3, TMEM219, CCDC93, PIK3C2A, CACNG3, CRABP2, TM9SF2, PDGFD, TRIM39, CD96, ART4, LAIR1, ZC3H10, DYDC1, SHARPIN, USP16, HLA-DQA1, TIMM17B, CNGA2, CMSS1, PELI1,
GYS1, HABP4, MAP3K1, SSR4, KCNIP1, ZNF513, DOCK2, NUP42, C1orf35, MATCAP1, KRCC1, ZFYVE19, PRMT1, CSDE1, PCDHGA12, TAS2R7, RNASE10, NPL, FAM219B, BIRC7, TCAF1, C1orf210, SDHAF2, MFAP2, C17orf58,
RPS14, CHD3, PITX3, TAGLN2, CENPQ, EIF4EBP1, TEX28, COL5A2, ARMH1, TMED1, VMA22, IFITM5, FBXO8, ILK, ZG16, RNASE13, ABTB1, STX17, PDE6D, MFSD6L, DYM, FASLG, RITA1, WDR43, MYH14,
TAAR6, SLC22A6, UGP2, LRRC30, CDK20, AFF4, GSN, SPTLC1, NHERF1, METTL27, DPM3, TM4SF4, HMG20A, MB, APOC4, PSMG3, ZNF496, BTN1A1, CD99L2, TRIM68, PLB1, ERBIN, NR2E1, PPP1R9B, NCAPH,
AGR2, MRPL21, APBA3, TM9SF4, C1orf198, RUBCNL, HEATR6, TBX2, SHROOM1, EIF3A, CLEC12B, COX10, HES5, APOE, SERPINA5, LY6G6C, TCERG1L, CYP1A2, CFTR, AP4M1, RHBDD2, ZDHHC4, SYT15, FAM47A, CHRNE,
LIPM, PSMD4, RBP4, VSIG8, BDNF, EMP3, SEC31A, ICAM1, SPP2, MATK, TGM1, CHD4, CD81, GET4, MRPS5, CASTOR1, RNF10, C1QTNF7, MICAL2, HORMAD1, RNF40, B3GNT3, RFC1, OIP5, IFT27,
TNFRSF12A, CANX, IL4, C3AR1, LGALS9B, PRSS46P, MAFF, ANGPT2, CRIP1, RSAD1, S100A9, COMMD3-BMI1, CD74, HSD3B7, MMP3, CDCA5, TCTA, CSPG5, NUCB2, ADAT2, NRSN2, RFT1, FBXO9, SLC25A10, MLC1,
ADHFE1, PIEZO2, B3GNT4, EPGN, ABCD1, OR13J1, HSPA2, IRGC, POLR2B, CSN3, KCNV2, NRARP, RNASE4, MT-ND3, KCNE4, MMP19, SLC26A8, FIGN, ZNF518B, MKNK1, CP, MTSS2, EXOSC3, PFN4, ALKBH3,
FZR1, SERPINE1, CD37, GADD45B, TRPC5, PAPOLB, TAPBP, MAB21L2, NEURL3, SDCBP2, AMHR2, DCLRE1B, ERO1A, CRIPTO, FAM178B, THAP1, GUCA2A, KYAT1, UGT2B17, LAT, MCL1, PLA2R1, OAS1, SATB1, HEYL,
ZBTB22, RIOK1, CHEK1, KLF4, NXF1, F3, CXCL10, SLC17A2, PBRM1, CBX5, TMEM213, FGF9, DPYD, SP110, SCAMP2, FUCA1, BTG4, KRT31, TSACC, KYNU, PUM3, CASP7, OLFML1, NSMCE1, ADI1,
KLHL5, NHLH2, SSBP4, GPR156, SCG5, FXYD4, WDPCP, CAV1, REEP5, GNAI3, EHD2, CALML4, CYP26A1, EPYC, SPHKAP, TRIM21, CBR1, RBBP8, FAM167B, GFI1, PRRG4, GFY, TCP1, AKT1, HTATIP2,
HLTF, FBXO6, CES4A, NOC3L, PDLIM7, LYSMD3, MRPL46, CNOT6, TIMM9, ALG2, MTMR6, DAXX, FBXO43, DCTPP1, CELA2A, SBNO2, MFNG, NFATC2, MYL9, OLIG2, HFM1, HNF4A, MATCAP2, SMIM14, JAK2,
FAM53A, PXN, HOXB6, FBLN1, NUCB1, IMMP2L, PLP2, TOR4A, ZBTB12, JADE1, RNF133, PGF, OR13C8, TRIM72, LENEP, TMTC2, SLC26A2, CMKLR2, EGFL6, CFAP68, GNGT2, STMN4, TSLIG3A, RAD51AP1, LDLRAP1,
AZGP1, ST8SIA2, NOL6, MS4A7, ITGB1, ITIH1, BET1, PLXNC1, EDNRB, ARHGDIB, TRH, UBE2A, NUSAP1, SCPEP1, COL4A4, SLC27A3, L3MBTL1, UNC119, SLC25A45, BTF3L4, KLRG2, SPRYD3, WNT9A, LRRC57, SERTAD2,
DHDH, CCDC73, IMPA2, ACTBL2, PRKAB1, ATP6V0B, MLANA, CDH3, SOFU1, NXPH3, FGF8, LRTM1, MRC2, ZSCAN10, SLC35C1, CENPT, IGFBP7, PDC, PRR3, PDE4B, PSEN2, RIN2, C7, PRDM9, IFT172,
REG3G, CERS6, RAB17, SOX18, GANAB, SLC67A1, PLCD1, TAS2R4, PHTF2, ICE2, BIRC5, EMCN, HVCN1, PRMT2IP, TAP2, VAT1L, SORCS3, S100A4, MANSC1, DIAPH1, PABPC4, F2, NAGK, RPL27, NIPSNAP3A,
TMEM231, IPMK, GFAP, IRF1, BPIFA1, SNTG2, MAPK3, RAB7B, SCRN1, PRR5L, BEND5, PSKH1, HSD3B1, PROP1, ATP6V0D2, SLC16A14, SEZ6L, TEK, PABPN1L, TXNDC5, ZWILCH, NPM2, PRR12, SELENOV, C9orf152,
USP1, ZNF707, CCN1, FAM135A, MEF2A, PARVG, UGT3A1, MGP, FTCD, CIRBP, TCEAL6, BRD3, ERLIN1, NME3, CAVIN1, AGPAT4, TRAM2, UBE2O, GJB6, NUDCD2, OSER1, PCSK1, CDC42EP2, ITGA10, CERT1,
CCHCR1, KIN, MCUB, APOB, MAN2B1, RNF14, ELF1, CHRNB2, TEX38, TUBG2, AKR1D1, STYXL1, LRP11, PDXK, APOA4, SSR3, S100A5, BBOX1, GNRH1, PIWIL2, CDH26, TOB2, ZNF416, KATNBL1, OR6K2,
CPLX4, FLNA, TFB1M, WDR31, MMRN1, OAF, WDCP, NACA, ARRDC1, C4orf51, RPL37A, MRPL12, RANGAP1, CCNB2, EML3, CYB561D2, S100A6, ARPC1A, IL21, TBL3, RETN, PIK3R6, RFX1, FUNDC2, NFKB2,
UBE2Q2, NSUN3, CNTN6, ZFAND3, ZC3H12D, TXN2, FADS1, GRAMD1A, OTP, CTBS, SLC25A24, POC1A, CD47, TMIE, GCGR, G3BP2, STAT6, GRIN3B, HOMER3, SKA2, KATNAL1, GSX2, NOTCH3, C1QC, OR4M1,
ERICH6, SLC16A4, GATA6, YOD1, TMEM86A, BHLHA15, MINDY1, RBM20, UBE4A, RNF122, STAT5A, MXRA8, CHIA, GABRB1, NOC2L, WDR25, HYAL1, STK40, HARS2, FARS2, KIFC1, TANGO2, IL21R, DMWD, SLC4A11,
CLDN4, GSTO2, ADAMTSL5, TAPBPL, FGL2, SMIM3, RUSC1, MRPS21, ANGPTL7, COMMD1, IDNK, TMED7, COL25A1, ARCN1, NOP53, BCL2L14, TMEM88, ZNF217, ZNF76, MIB2, SSC5D, ATF7, UACA, LAMC1, RSBN1L,
HCAR2, TMPRSS3, TMEM100, HIPK4, RGS3, PTPN23, SLC22A2, ME2, TRIM31, RPL14, SPDEF, MORN1, ADAMTS9, CAPZA3, RAI2, UCK2, RAB27A, LRRC42, FAM228B, NFATC1, GPR37L1, CAPRIN2, MTM1, KCTD6, HYAL4,
WFDC1, NEU2, EN2, KCTD4, RGS1, SEMA4B, PAX3, WDR41, RBM47, MYO1C, STAT4, OR1D2, MCM8, RPS8, TYROBP, AHSG, CDX4, RNF151, MPO, LILRA5, TNK1, ZNF354A, DEPDC7, CAV2, CD302,
HP1BP3, PLAC1, DDX27, EDARADD, HHAT, LMAN2L, GPR62, MS4A6A, PROC, MTG2, CSNK1E, ADCYAP1R1, MAGED2, NMUR1, UGT1A3, SMPD2, CD6, LOX, CCL22, NELFE, PDIA3, FAM228A, TOM1, MCAT, TMEM218,
SSH3, SLC26A11, NEK6, MRPL44, TMEM168, H1-2, NUF2, ANG, TMEM176B, NPC2, LINS1, LNX2, TGFB1I1, TIMD4, RMI1, MYT1L, COPE, CTF1, TMC8, SELENBP1, PRKRIP1, NOX4, NUP155, UNK, AREG,
TOR1B, RUNDC3B, LGALS2, COX7A2L, EARS2, ZBTB7B, PRG2, CDC42BPA, PSMG2, TFAP2D, TMEM63A, N4BP2L2, AHRR, PEBP4, NUPR2, CA14, SPATS2, C9orf78, EMD, NEUROD2, THAP2, ANO2, ZIC3, RAB27B, PLA1A,
CD40, PPIH, RPS6KA6, SFMBT1, ZDHHC20, C14orf93, CD163, TBPL1, ATF3, KRT7, ASCC2, ATN1, PES1, GTSF1, DDI2, WDR37, SGCA

Gene list: Supraoptic nucleus
A sharply defined nucleus of nerve cells in the anterior hypothalamic region, immediately above the lateral part of the optic chiasm; many of its cells are neurosecretory in function, secreting vasopressin, which is carried to the neurohypophysis (posterior pituitary) by the fibers of the supraopticohypophysial tract; other cells are osmoreceptors, which respond to increased osmotic pressure to signal the release of vasopressin by the neurohypophysis. (BRENDA Tissue and Enzyme Source Ontology, BTO_0002697)
